# Central centrifugal cicatricial alopecia

Organism: Homo sapiens
Source: Enrichr library Rare Diseases AutoRIF ARCHS4 Predictions
Set type: genes associated with a disease
Resource: https://amp.pharm.mssm.edu/geneshot/

Genes (200):
ANXA11 NPC2 PTAFR C1S THEMIS2 NUCB1 ADA2 CTSZ LITAF UNC93B1 AP5B1 TNFRSF1A PLEKHO2 SAMHD1 TNFAIP2 SLC43A2 TNS3 EHBP1L1 IL17RA CAPG TLR2 TNFRSF14 ACSL1 TOM1 TMEM127
NR1H3 LAPTM5 SCPEP1 ZC3H12A PLCB2 ITGAX MSC CTSL LAMP1 TBC1D2B RELB PPM1M LRP1 ADGRE2 SPI1 AMPD3 SLC49A3 KCNQ1 TCIRG1 FURIN TLR4 STAB1 PIK3R5 PPARD TLN1
C1QC ZMYND15 CEBPB GRN DRAM1 RNF19B ACP5 CCR1 APOL6 C2 CTDSP1 IER3 RNASE1 SPHK1 SPSB1 PFKFB3 CTSA LILRB3 IFNGR2 TGFBR2 GPR84 CMKLR1 ITGAM APOBR STAT6
IL10RA ARSA PLXND1 SLC11A1 ARHGAP31 SECTM1 FOSL2 TYROBP SRC CYBB TMBIM1 PLAUR MAPKAPK2 CFB RAB7B CTSB HEXB ABCD1 EMILIN2 CYTH4 SIRPA CD14 TBXAS1 PSAP LRRC25
CCL2 C1RL IL6R IL10RB FCER1G TGFB1 RXRA TRIM25 TPCN1 OGFR SBNO2 NINJ1 ICAM1 TNIP1 CLEC5A CYP27A1 C5AR1 MPEG1 CHST15 MMP19 VASP MS4A7 TPP1 FTL PTPRE
IL13RA1 PRKCD IFI30 ADAP2 ENG SQOR EFHD2 METRNL FPR3 HNMT C3AR1 LILRB2 C1QA GNS LGMN SLC15A3 MMP14 LILRA6 ARAP1 CTSS CTSD TICAM1 TNFRSF1B CREG1 MGAT1
HCK LGALS9 BCL3 TEP1 CTSH PLEKHO1 MVP SLAMF8 LILRB5 GAA SIGLEC9 HK3 LILRB4 H6PD MYO9B SIGLEC1 CCR5 GM2A EHD1 LRP10 CD68 FUCA1 CD163 FAM20C SDS
CSF1R S100A11 TGOLN2 OSGIN1 TNFSF13 MAN2B1 NPL VSIG4 OSCAR CXCL16 TYMP IGF2R PIK3AP1 GNAI2 ACP2 RASSF4 HMOX1 LHFPL2 FCGRT SLC16A3 NCF2 ELF4 PILRA PPP1R18 SLCO2B1
